GO term: deuterosome
Species: Sus scrofa
Database: Gene Ontology annotations
Description: A spherical, electron dense, cytoplasmic structure that is involved in de novo assembly of centrioles.
Identifier: GO:0098536
Parent terms: is a intracellular membraneless organelle
Aspect: cellular component
Evidence codes: IBA biological aspect of ancestor; IEA electronic annotation

Genes annotated directly (1):
- DEUP1 (deuterosome assembly protein 1): is active in, IBA | located in, IEA

Genes annotated directly: located in, IEA (4):
- SASS6 (SAS-6 centriolar assembly protein)
- CDC20B (cell division cycle 20B)
- PLK4 (polo like kinase 4)
- CEP152 (centrosomal protein 152)
